anthrax disease
Homo sapiens, Rat Genome Database disease ontology annotations

A primary bacterial infectious disease that results in infection located in skin, located in lung lymph nodes or located in gastrointestinal tract, has material basis in Bacillus anthracis, transmitted by contact with infected animals or animal products, transmitted by airborne spores or transmitted by ingestion of undercooked meat from infected animals and has symptom skin ulcer, has symptom nausea, has symptom poor appetite, has symptom bloody diarrhea, has symptom fever or has symptom shortness of breath.

Identifier: DOID:7427
Synonyms: anthrax
Parent terms: is a primary bacterial infectious disease; is a Bacillaceae Infections
Child terms with annotated genes: inhalation anthrax (3)
Evidence codes: ISO sequence orthology

Genes annotated directly (5):
- ELANE (elastase, neutrophil expressed): ISO PMID:19049643
- IL1B (interleukin 1 beta): disease progression, ISO PMID:19075243
- RNASEL (ribonuclease L): severity, ISO PMID:19075243
- ANTXR2 (ANTXR cell adhesion molecule 2): ISO PMID:17054395
- TNF (tumor necrosis factor): disease progression, ISO PMID:19075243

Further genes annotated to more specific terms (3):
CXCL10, CXCL11, CXCL9
